abnormal protein level
Mus musculus, Mouse Genome Informatics, Mammalian Phenotype annotations of single-gene genotypes

anomaly in the amount of any of the macromolecules consisting of long chains of amino acids in peptide linkage

Identifier: MP:0008469
Parent terms: is a abnormal homeostasis
Child terms with annotated genes: abnormal adiponectin level (65); abnormal circulating protein level (2026); abnormal intercellular signaling peptide or protein level (482); abnormal acute phase protein level (24); abnormal apolipoprotein level (8); proteinosis (7); abnormal renal protein reabsorption (4); abnormal complement protein level (8); abnormal phospholipase A2 level (1); abnormal alpha-fetoprotein level (3); abnormal haptoglobin level (3); increased protein level (1595); decreased protein level (770); abnormal collagen level (15); abnormal tumor necrosis factor (ligand) superfamily member 11 level (4); abnormal tumor necrosis factor receptor superfamily member 11b level (2); abnormal lipocalin 2 level (3)
Further genes annotated only to more specific terms: 2285

Genes whose perturbation gives this phenotype (37):
- Ad (adult obesity and diabetes): Ad/Ad PMID:420754; Ad/Ad<+> PMID:420754
- Adgrb1 (adhesion G protein-coupled receptor B1): Adgrb1<tm1Egvm>/Adgrb1<tm1Egvm> PMID:25751059
- Chmp1a (charged multivesicular body protein 1A): Chmp1a<Gt(XC472)Byg>/Chmp1a<Gt(XC472)Byg> PMID:30044992
- Esrp2 (epithelial splicing regulatory protein 2): Esrp2<tm1(KOMP)Vlcg>/Esrp2<tm1(KOMP)Vlcg> PMID:26531099
- Fbxo11 (F-box protein 11): Fbxo11<tm2a(EUCOMM)Wtsi>/Fbxo11<tm2a(EUCOMM)Wtsi> PMID:25827072
- Fdxr (ferredoxin reductase): Fdxr<tm1Xch>/Fdxr<+> PMID:28747430
- Fn1 (fibronectin 1): Fn1<tm1Feb>/Fn1<tm1Feb> PMID:12847088
- Galc (galactosylceramidase): Galc<twi>/Galc<twi> PMID:6693925
- Ido1 (indoleamine 2,3-dioxygenase 1): Ido1<tm1Alm>/Ido1<tm1Alm> PMID:21189261
- Ifi207 (interferon activated gene 207): Ifi207<em1(IMPC)Wtsi>/Ifi207<em1(IMPC)Wtsi> PMID:38860764
- Il10 (interleukin 10): Il10<tm1Cgn>/Il10<tm1Cgn> PMID:16709607
- Inava (innate immunity activator): Inava<tm1.1Itl>/Inava<tm1.1Itl> PMID:29420262
- Ip6k1 (inositol hexaphosphate kinase 1): Ip6k1<em1Seyk>/Ip6k1<em1Seyk> PMID:32252022
- Kcnip3 (Kv channel interacting protein 3, calsenilin): Kcnip3<tm1Bux>/Kcnip3<tm1Bux> PMID:14534243
- Klhl24 (kelch-like 24): Klhl24<em2Xtan>/Klhl24<+> PMID:27798626
- Lep (leptin): Lep<ob>/Lep<ob> PMID:7800681
- Lman1 (lectin, mannose-binding, 1): Lman1<Gt(XST010)Byg>/Lman1<Gt(XST010)Byg> PMID:29735583
- Mcfd2 (multiple coagulation factor deficiency 2): Mcfd2<tm1Dgi>/Mcfd2<tm1Dgi> PMID:29735583
- Otc (ornithine transcarbamylase): Otc<spf-ash>/Y PMID:2920015
- Pfn3 (profilin 3): Pfn3<em1Hsc>/Pfn3<em1Hsc> PMID:34869336; Pfn3<em2Hsc>/Pfn3<em2Hsc> PMID:34869336; Pfn3<em3Hsc>/Pfn3<em3Hsc> PMID:34869336
- Pon3 (paraoxonase 3): Pon3<tm1Dmsh>/Pon3<tm1Dmsh> PMID:25477283
- Prnp (prion protein): Prnp<em2.1(Prnp*D178N)Jwat>/Prnp<em2.1(Prnp*D178N)Jwat> PMID:39087478; Prnp<em3.1(Prnp*E200K)Jwat>/Prnp<em3.1(Prnp*E200K)Jwat> PMID:39087478
- Rhbdd1 (rhomboid domain containing 1): Rhbdd1<tm1.1Mfm>/Rhbdd1<tm1.1Mfm> PMID:38453906
- Rnf130 (ring finger protein 130): Rnf130<tm1a(EUCOMM)Wtsi>/Rnf130<tm1a(EUCOMM)Wtsi> PMID:36876496
- Serpina3c (serine (or cysteine) peptidase inhibitor, clade A, member 3C): Serpina3c<em1Smoc>/Serpina3c<em1Smoc> PMID:35436587
- Setd7 (SET domain containing (lysine methyltransferase) 7): Setd7<tm1.1Ital>/Setd7<tm1.1Ital> PMID:27292644
- Six6 (sine oculis-related homeobox 6): Six6<tm1Rsd>/Six6<tm1Rsd> PMID:21228153
- Smcr8 (Smith-Magenis syndrome chromosome region, candidate 8 homolog (human)): Smcr8<tm1(KOMP)Vlcg>/Smcr8<tm1(KOMP)Vlcg> PMID:27617292; Smcr8<tm1.1(KOMP)Vlcg>/Smcr8<tm1.1(KOMP)Vlcg> PMID:27617292
- Stra6 (stimulated by retinoic acid gene 6): Stra6<tm1Nbg>/Stra6<tm1Nbg> PMID:23839944
- Sypl1 (synaptophysin like 1): Sypl1<tm1b(KOMP)Wtsi>/Sypl1<tm1b(KOMP)Wtsi> PMID:37607933
- Tmc6 (transmembrane channel-like gene family 6): Tmc6<tm1.1Les>/Tmc6<tm1.1Les> PMID:32917726
- Tmc8 (transmembrane channel-like gene family 8): Tmc8<tm1.1Les>/Tmc8<tm1.1Les> PMID:32917726
- Tmem132a (transmembrane protein 132A): Tmem132a<tm1a(KOMP)Wtsi>/Tmem132a<tm1a(KOMP)Wtsi> PMID:39385148
- Trp53 (transformation related protein 53): Trp53<tm1Tyj>/Trp53<tm1Tyj> PMID:28747430
- Usp19 (ubiquitin specific peptidase 19): Usp19<Gt(XG128)Byg>/Usp19<Gt(XG128)Byg> PMID:26048142
- Washc4 (WASH complex subunit 4): Washc4<em1Ssod>/Washc4<em1Ssod> PMID:33749590
- Zfand2b (zinc finger, AN1 type domain 2B): Zfand2b<tm1Otin>/Zfand2b<tm1Otin> PMID:26692333
